# STUB1

Organism: Homo sapiens
Source: Enrichr library BioPlex 2017
Set type: proteins that physically interact with the named protein or belong to its complex
Resource: http://bioplex.hms.harvard.edu/

Genes (10):
ABHD15, DHX30, KCND2, KLHDC2, KLHL34, NAT16, P4HA2, SLC27A3, TCAP, TYSND1
